Organism: Homo sapiens
Source: ChEA3 tissue library, ovary
Content: genes co-expressed with the factor in samples of this tissue

Co-expressed genes (300):
GABRA3, LST1, TCF21, CD300E, SBK1, TMCO5B, CFAP97D1, FNIP2, PKNOX2, MECOM, RPH3A, PNPLA4, RREB1, GABRA2, CCDC13, ADCY10P1, SCN2B, KCNJ5, RP11-551L14.4, CDK12, KSR2, ZBTB47, NPIPB4, TNR, USP17L18,
MEIS2, RP11-252A24.2, ZNF347, NAV3, KDM3A, HMGA2, GDF6, RP11-281H11.2, PPP4R3C, RP11-536P16.8, UBE2V1P10, RP5-1193P9.2, RPL36P1, AC132479.4, RP11-960H2.1, RP11-139F9.1, RP11-745K9.2, WI2-2221J1.1, RP11-626K17.2, OR4R1P, IGHJ1P, RP11-80F22.16, GOLGA6L16P, AC096649.1, RP11-448N11.3,
RP13-34L8.8, RP11-443C10.3, H2ACP1, AC114755.2, RP11-651H2.1, RP11-453D21.1, CU104787.1, RP11-453N3.7, RP11-175M2.1, RP11-408E5.8, RP11-265D19.8, GS1-309P15.3, AC097463.2, RP5-1014O16.9, RP5-1014O16.10, RP11-5K16.3, IGHD2-2, RP11-790L1.3, AC137675.1, RP1-66C13.1, RP11-1437A8.2, AC087499.8, RP11-359P14.3, RP11-29A2.1, RP11-429G17.2,
RP6-166C19.22, RPS29P25, RP11-529J17.5, RP3-380C13.2, RP4-668E10.2, CTD-2230M5.1, AC010518.3, IGHVIII-5-1, RP11-390C19.1, RP11-424E7.5, CYP3A54P, CTD-2533K21.1, CTD-3073N11.7, RP1-91N13.1, IGKV3OR2-5, IGHD2OR15-2A, IGHD2OR15-2B, AC053503.2, IGLVVII-41-1, RP11-726G23.6, RP11-726G23.3, AC087651.2, AC087651.1, XXBAC-BCX105G6.11, AC004866.1,
MTCO2P3, RP6-166C19.12, RP6-166C19.13, RP6-166C19.15, RP6-166C19.19, RP6-166C19.21, MTND4LP25, CH17-184J24.5, RBMY1F, CYP3A137P, YWHAEP2, LCE3B, REREP1Y, AL645922.1, CR753845.1, RP11-144A16.4, RP4-668E10.3, CH17-184J24.3, CH17-184J24.4, CH17-220P3.1, CH17-220P3.2, CH17-220P3.3, RP11-468N14.8, DLGAP5P1, NMTRS-TGA3-1,
RFPL4AP7, AF196972.10, CTD-2057D4.2, RBMY2WP, XKRY, XKRYP7, RBMY1J, RP11-790I12.4, CTD-2060F24.1, AC005794.1, IGHV8-51-1, IGHVIII-67-2, RP6-166C19.16, AC005042.1, AC006335.10, AC006335.6, AC006366.3, AC006445.1, AC006499.9, AC007274.2, AC007322.1, AC007322.3, AC007322.5, AC007322.7, AC007742.3,
AC007967.2, AC007967.3, AC007967.4, AC008622.1, AC008641.1, AC009491.2, AC009947.2, AC009947.5, AC010086.1, AC010086.5, AC010141.1, AC010141.4, AC010141.6, AC010141.8, AC010154.2, AC011380.1, AC012363.1, AC015818.6, AC016734.1, AC016991.1, AC018902.1, AC022210.1, AC023274.4, AC026449.1, AC055866.1,
AC063956.1, AC063956.2, AC069499.1, AC073130.2, AC091304.1, AC098784.1, AC104581.1, AC105009.1, AL049872.1, AL135842.1, AL138751.1, AL158839.1, AL162426.1, AL356135.1, AP001888.1, ARL2BPP10, BPY2DP, CASKP1, CDY1, CDY10P, CDY11P, CDY12P, CDY13P, CDY14P, CDY15P,
CDY17P, CDY18P, CDY19P, CDY1B, CDY20P, CDY22P, CDY23P, CDY2B, CDY5P, CDY6P, CDY7P, CDY8P, CDY9P, CLUHP2, CT476828.1, CT476828.10, CT476828.12, CT476828.13, CT476828.14, CT476828.15, CT476828.16, CT476828.17, CT476828.18, CT476828.19, CT476828.2,
CT476828.23, CT476828.24, CT476828.25, CT476828.3, CT476828.4, CT476828.6, CT476828.7, CT476828.8, CT476828.9, CTB-147N14.7, CTD-2031P19.4, DNAJC19P2, DUX4L1, DUX4L12, DUX4L2, DUX4L3, DBET, DUX4L5, DUX4L6, FAM197Y1P, GAPDHP17, GPM6BP1, GPM6BP2, GPR143YP, GS1-388B5.8,
GU182339.6, GU182343.5, GU182354.3, GU182354.5, GU182358.3, HSFY4P, HSFY5P, HSFY6P, HSFY7P, HSFY8P, IGHD1-1, IGHD1-14, IGHD1-20, IGHD1-26, IGHD1-7, IGHD1OR15-1A, IGHD1OR15-1B, IGHD2-21, IGHD4-11, IGHD4-17, IGHD4-23, IGHD4-4, IGHD4OR15-4A, IGHD4OR15-4B, IGHD5-12,
IGHD5-18, IGHD5-24, IGHD5-5, IGHD5OR15-5A, IGHD5OR15-5B, IGHD6-13, IGHD6-19, IGHD6-25, IGHD6-6, IGHD7-27, IGHVII-67-1, IGHVIII-22-2, MED14P1, MTCYBP2, MTND1P1, MTND2P3, MTND6P1, NEFLP1, OFD1P10Y, OFD1P11Y, OFD1P12Y, OFD1P13Y, OFD1P16Y, OFD1P18Y, OFD1P1Y

Transcription factor: FLI1 (Fli-1 proto-oncogene, ETS transcription factor)
